nucleoside diphosphate metabolic process
Bos taurus, Gene Ontology annotations

The chemical reactions and pathways involving a nucleoside diphosphate, a compound consisting of a nucleobase linked to a deoxyribose or ribose sugar esterified with diphosphate on the sugar.

Identifier: GO:0009132
Synonyms: nucleoside diphosphate metabolism
Parent terms: is a nucleoside phosphate metabolic process
Child terms with annotated genes: nucleoside diphosphate biosynthetic process (10); nucleoside diphosphate catabolic process (39); purine nucleoside diphosphate metabolic process (38); pyrimidine nucleoside diphosphate metabolic process (6); ribonucleoside diphosphate metabolic process (46)
Aspect: biological process
Evidence codes: IEA electronic annotation; ISS sequence or structural similarity

Genes annotated directly (1):
- NME1 (non-metastatic cells 1, protein (NM23A) expressed in): involved in, ISS; IEA

Further genes annotated to more specific terms (51):
- ADPGK (ADP dependent glucokinase)
- AK1 (adenylate kinase 1)
- AK2 (adenylate kinase 2)
- AK3 (adenylate kinase 3)
- AK4 (adenylate kinase 4)
- AK9 (adenylate kinase 9)
- ALDOA (aldolase, fructose-bisphosphate A)
- ALDOB (aldolase, fructose-bisphosphate B)
- ALDOC (aldolase, fructose-bisphosphate C)
- AMPD3 (adenosine monophosphate deaminase 3)
- BPGM (bisphosphoglycerate mutase)
- CMPK1 (cytidine/uridine monophosphate kinase 1)
- CMPK2 (cytidine/uridine monophosphate kinase 2)
- DHODH (dihydroorotate dehydrogenase (quinone))
- DTYMK (deoxythymidylate kinase)
- E1B959
- ENO1 (enolase 1)
- ENO2 (enolase 2)
- ENO3 (enolase 3)
- ENO4 (enolase 4)
- ENTPD1 (ectonucleoside triphosphate diphosphohydrolase 1)
- ENTPD2 (ectonucleoside triphosphate diphosphohydrolase 2)
- ENTPD3 (ectonucleoside triphosphate diphosphohydrolase 3)
- ENTPD5 (ectonucleoside triphosphate diphosphohydrolase 5 (inactive))
- ENTPD8 (ectonucleoside triphosphate diphosphohydrolase 8)
- GAPDH (glyceraldehyde-3-phosphate dehydrogenase)
- GAPDHS (glyceraldehyde-3-phosphate dehydrogenase, spermatogenic)
- GCK (glucokinase)
- GPI (glucose-6-phosphate isomerase)
- GUK1 (guanylate kinase 1)
- HK1 (hexokinase 1)
- HK2 (hexokinase 2)
- HK3 (hexokinase 3)
- HKDC1 (hexokinase domain containing 1)
- LOC112447087 (bisphosphoglycerate mutase)
- NUDT18 (nudix hydrolase 18)
- NUDT5 (nudix hydrolase 5)
- PFKFB2 (6-phosphofructo-2-kinase/fructose-2,6-biphosphatase 2)
- PFKL (phosphofructokinase, liver type)
- PFKM (phosphofructokinase, muscle)
- PFKP (phosphofructokinase, platelet)
- PGAM1 (phosphoglycerate mutase 1)
- PGAM2 (phosphoglycerate mutase 2)
- PGK1 (phosphoglycerate kinase 1)
- PGK2 (phosphoglycerate kinase 2)
- PKLR (pyruvate kinase L/R)
- PKM (pyruvate kinase M1/2)
- RRM1 (ribonucleotide reductase catalytic subunit M1)
- RRM2 (ribonucleotide reductase regulatory subunit M2)
- TPI1 (triosephosphate isomerase 1)
- UCP2 (uncoupling protein 2)
